Organism: Homo sapiens
Source: Harmonizome dataset GO Cellular Component Annotations 2015
Set type: cellular component

Genes (17):
EXOC1, EXOC2, EXOC3, EXOC3L1, EXOC3L2, EXOC3L4, EXOC4, EXOC6, EXOC6B, EXOC7, EXOC8, MYRIP, RAB10, RALB, SEPTIN2, TNFAIP2, WASHC1

Gene list: exocyst
A protein complex peripherally associated with the plasma membrane that determines where vesicles dock and fuse. At least eight complex components are conserved between yeast and mammals. (Gene Ontology, GO_0000145)
Link: http://amigo.geneontology.org/amigo/term/GO:0000145
